Organism: Mus musculus (genes given as human orthologs)
Source: Harmonizome dataset MPO Gene-Phenotype Associations
Set type: phenotype
Association: gene-phenotype associations from phenotyping studies of knockout mice
Measurement: association by various assays depending on phenotype

Genes (51):
AIRE, ARID4A, ATF2, BACH2, CARD11, CCR4, CCR5, CD1D, CD247, CXCL16, ELF4, FARSA, GIMAP1-GIMAP5, GIMAP6, ID2, IFNG, IL15, IL15RA, IL17RB, IRF1, ITK, KMT2E, LCP2, LRMDA, LYST,
MAP3K14, NFIL3, NFKB1, NHEJ1, PCSK1, PRDX1, PRKCQ, RAG2, RELB, RHOH, SAP130, SH2D1A, SMS, SOCS1, SPNS2, STAT1, TBK1, TBX21, TMEM127, TMEM98, TOX, TXNIP, VAV1, ZBTB16, ZNF335,
ZP1

Gene set: abnormal nk t cell morphology
any structural anomaly of the distinct lineage of T cells expressing natural killer cell markers and having T cell receptors characterized by the usage of a restricted repertoire of variable region gene segments (Mammalian Phenotype Ontology, MP_0008036)
Link: http://www.informatics.jax.org/searches/Phat.cgi?id=MP:0008036
